transcription initiation at RNA polymerase I promoter
Canis lupus familiaris, Gene Ontology annotations

A transcription initiation process that takes place at a RNA polymerase I gene promoter. Ribosomal RNAs (rRNA) genes are transcribed by RNA polymerase I.

Identifier: GO:0006361
Synonyms: transcription initiation from Pol I promoter; transcription initiation from RNA polymerase I promoter
Parent terms: is a DNA-templated transcription initiation; part of transcription by RNA polymerase I
Child terms with annotated genes: RNA polymerase I preinitiation complex assembly (5)
Aspect: biological process
Evidence codes: IBA biological aspect of ancestor; IEA electronic annotation

Genes annotated directly (3):
- CAVIN1 (caveolae associated protein 1): involved in, IBA; IEA
- POLR1G (RNA polymerase I subunit G): involved in, IEA
- RRN3 (RNA polymerase I transcription factor RRN3): involved in, IEA; IBA

Further genes annotated to more specific terms (5):
- A0A8I3RYZ5
- SMARCB1 (SWI/SNF related, matrix associated, actin dependent regulator of chromatin, subfamily b, member 1)
- TAF1B (TATA-box binding protein associated factor, RNA polymerase I subunit B)
- TAF1C (TATA-box binding protein associated factor, RNA polymerase I subunit C)
- TBP (TATA-box binding protein)
